Quiescent Stellate cell - Pancreas
Homo sapiens, Enrichr library HuBMAP ASCTplusB augmented 2022

Set type: marker genes of a cell type
Resource: https://hubmapconsortium.github.io/ccf-asct-reporter/

Genes (101):
SPARC, GGT5, FMOD, ISLR, FBXL7, ELN, SFRP2, VSTM4, PDGFRB, PRELP, CLEC11A, IRAG1, COL4A1, EBF1, MSC, CXCL12, MEDAG, COL3A1, OLFML1, COL14A1, ADGRL4, AEBP1, CPXM1, POSTN, CCN4,
ACTA2, PAMR1, WNT5A, CYGB, BOC, COL1A1, HEPH, PDGFRA, RSPO3, VWF, PTGIR, SFRP4, THY1, CLEC14A, CD248, PODN, ACVRL1, ASPN, LMOD1, TRPC6, BGN, EDNRB, MEOX2, HTRA3, MFAP4,
ADGRA2, ITGA8, TEK, COL15A1, GYPC, TMEM119, CDH11, C7, FNDC1, COL6A3, C11orf96, FIBIN, C1QTNF5, SYNPO2, DPT, EBF2, CD34, EDNRA, CNN1, ERG, FLT1, EVC2, NOX4, RBMS3, OLFML3,
HAND2, PRRX1, COL5A1, ADAM33, TMEM100, HGF, CMAHP, MMP2, SVEP1, TAGLN, DOCK2, FBLN2, ZEB2, FBN1, HMCN1, NKX2-3, DCN, SERPING1, EMILIN1, MYH11, ITGA11, HSPB7, LRRC32, EFEMP2, FAP,
CILP
